Organism: Mus musculus
Source: MSigDB 2026.2.Mm, GO biological process

Members (17):
- Ugt2b1 (UDP glucuronosyltransferase 2 family, polypeptide B1)
- Srd5a2 (steroid 5 alpha-reductase 2)
- Acaa1a (acetyl-Coenzyme A acyltransferase 1A)
- Ugt1a6a (UDP glucuronosyltransferase 1 family, polypeptide A6A)
- Hao2 (hydroxyacid oxidase 2)
- Gstm7 (glutathione S-transferase, mu 7)
- Gstm4 (glutathione S-transferase, mu 4)
- Pon3 (paraoxonase 3)
- Ephx2 (epoxide hydrolase 2, cytoplasmic)
- Acaa1b (acetyl-Coenzyme A acyltransferase 1B)
- Cyp1b1 (cytochrome P450, family 1, subfamily b, polypeptide 1)
- Fah (fumarylacetoacetate hydrolase)
- Gstm5 (glutathione S-transferase, mu 5)
- Cyp4b1 (cytochrome P450, family 4, subfamily b, polypeptide 1)
- Ugt1a6b (UDP glucuronosyltransferase 1 family, polypeptide A6B)
- Txnrd1 (thioredoxin reductase 1)
- Ugt1a1 (UDP glucuronosyltransferase 1 family, polypeptide A1)

Gene list: GOBP_BENZENE_CONTAINING_COMPOUND_METABOLIC_PROCESS
benzene-containing compound metabolic process
Exact source: GO:0042537
